Gene set: rps15
Organism: Homo sapiens
Source: Harmonizome dataset GeneRIF Biological Term Annotations
Set type: biological term
Association: gene-biological term associations from literature-supported statements describing functions of genes
Measurement: association by literature curation
ribosomal protein S15. Ribosomes, the organelles that catalyze protein synthesis, consist of a small 40S subunit and a large 60S subunit. Together these subunits are composed of 4 RNA species and approximately 80 structurally distinct proteins. This gene encodes a ribosomal protein that is a component of the 40S subunit. The protein belongs to the S19P family of ribosomal proteins. It is located in the cytoplasm. This gene has been found to be activated in various tumors, such as insulinomas, esophageal cancers, and colon cancers. As is typical for genes encoding ribosomal proteins, there are multiple processed pseudogenes of this gene dispersed through the genome. Alternative splicing results in multiple transcript variants. [provided by RefSeq, Apr 2015] (NCBI Entrez Gene Database, 6209)

Genes (4):
- MDM2 (MDM2 proto-oncogene)
- RPL37 (ribosomal protein L37)
- RPS15 (ribosomal protein S15)
- RPS20 (ribosomal protein S20)
